# adult antennal lobe projection neuron DM2 lPN

Organism: Drosophila melanogaster
Source: Alliance of Genome Resources curated wild-type expression

Adult uniglomerular antennal lobe projection neuron from the lateral neuroblast (ALl1) dorsal hemilineage with dendrites that mainly innervate antennal lobe glomerulus DM2 (Bates et al., 2020). The axons of these neurons innervate the lateral horn. There are around two of these per hemisphere, they fasciculate with the medial antennal lobe tract and they are cholinergic (Bates et al., 2020).

Genes expressed here (4):
- tup (tailup): (adult stage, immunohistochemistry) PMID:17276922
- Chi (Chip): (adult stage, immunohistochemistry) PMID:17276922
- vvl (ventral veins lacking): (adult stage, immunohistochemistry) PMID:17276922
- ct (cut): (adult stage, immunohistochemistry) PMID:17276922

Identifier: FBbt:00067368
Synonyms: DM2 lPN; DM2_lPN
Parent terms: is a adult uniglomerular antennal lobe projection neuron lPN; is a Notch OFF hemilineage secondary neuron; is a adult olfactory projection neuron; is a antennal lobe projection neuron to mushroom body; is a adult antennal lobe projection neuron to lateral horn; is a adult cholinergic neuron; is a medial antennal lobe tract projection neuron
